rough endoplasmic reticulum lumen
Rattus norvegicus, Gene Ontology annotations

The volume enclosed by the membranes of the rough endoplasmic reticulum.

Identifier: GO:0048237
Synonyms: RER lumen; rough ER lumen
Parent terms: is a endoplasmic reticulum lumen; part of rough endoplasmic reticulum
Aspect: cellular component
Evidence codes: IBA biological aspect of ancestor; IDA direct assay; IEA electronic annotation; ISO sequence orthology; ISS sequence or structural similarity

Genes annotated directly (6):
- Lyz2 (lysozyme 2): located in, IDA PMID:9208328
- Edn1 (endothelin 1): located in, IDA PMID:10903535
- Vtn (vitronectin): located in, IDA PMID:10192552
- Lrpap1 (LDL receptor related protein associated protein 1): is active in, IBA | located in, IDA PMID:8223699; ISS; IEA; ISO
- Ache (acetylcholinesterase): located in, ISO
- Resp18 (regulated endocrine-specific protein 18): located in, IDA PMID:8132649
